Organism: Homo sapiens
Source: Harmonizome dataset ENCODE Histone Modification Site Profiles (part 1 of 2)
Set type: histone modification site profile
Association: gene-histone modification site profile associations by modification of histone near gene in cell line
Measurement: histone DNA-binding by ChIP-seq

Genes (4960):
AAAS, AADAT, AAGAB, AAMP, AARS1, AARS2, AARSD1, ABCA15P, ABCA2, ABCB4, ABCC10, ABCC4, ABCC5, ABCC6, ABCC6P1, ABCC6P2, ABCD1, ABCF2, ABCF3, ABCG2, ABCG5, ABCG8, ABHD11, ABHD14B, ABHD17A,
ABHD3, ABHD4, ABHD8, ABRAXAS1, ABRAXAS2, ABT1, ACACA, ACAD10, ACAD8, ACAD9, ACADS, ACADVL, ACAP3, ACBD4, ACBD5, ACD, ACER2, ACER3, ACO2, ACOT2, ACOT7, ACOT8, ACOX3, ACP2, ACSM1,
ACSS1, ACTA2, ACTB, ACTG1, ACTR10, ACTR3B, ACTR5, ACTR6, ACTR8, ACY1, ACYP2, ADAM15, ADAMTS13, ADAMTS6, ADAMTSL4, ADAT1, ADAT3, ADCY6, ADCY9, ADGRD1, ADGRG3, ADH4, ADH6, ADHFE1, ADISSP,
ADM, ADM2, ADNP, ADPRS, ADRA2C, ADSL, AFG1L, AFG3L1P, AFMID, AGA, AGAP3, AGBL2, AGBL5, AGGF1, AGK, AGL, AGMAT, AGO1, AGO4, AGPAT1, AGTRAP, AGXT, AHI1, AHI1-DT, AHSA1,
AHSG, AIFM1, AIMP2, AIP, AIRIM, AK1, AK9, AKAP6, AKIP1, AKR1A1, AKR1B1, AKR1B10, AKR7A2, AKTIP, ALDH16A1, ALDH3A2, ALDH5A1, ALDH6A1, ALDH7A1, ALDH9A1, ALDOB, ALDOC, ALG1, ALG10, ALG12,
ALG13, ALG14, ALG2, ALG3, ALG6, ALG8, ALG9, ALKBH1, ALKBH2, ALKBH3, ALKBH4, ALKBH6, ALKBH8, AMACR, AMDHD1, AMDHD2, AMELY, AMN, AMN1, AMOTL2, AMZ2, AMZ2P1, ANAPC16, ANAPC4, ANGPTL1,
ANGPTL2, ANGPTL3, ANGPTL8, ANKAR, ANKMY1, ANKRA2, ANKRD1, ANKRD18A, ANKRD24, ANKRD26, ANKRD27, ANKRD30BL, ANKRD31, ANKRD37, ANKRD39, ANKRD42, ANKRD49, ANKRD52, ANKRD54, ANKRD65, ANKRD9, ANKS3, ANKS6, ANKZF1, ANO10,
ANO8, ANTKMT, ANTXR2, ANXA2R, ANXA9, AOPEP, AP1S1, AP1S2, AP1S3, AP2A1, AP2M1, AP3M2, AP4B1, AP4E1, AP5S1, AP5Z1, APBA3, APEH, APEX1, APEX2, APH1A, APLF, APOA2, APOBEC3C, APOC1,
APOC1P1, APOC2, APOE, APOL6, APOO, APRT, AQP11, ARAF, ARAP1, ARB2A, AREL1, ARFGAP2, ARFGEF3, ARFIP2, ARGFXP2, ARHGAP1, ARHGAP10, ARHGAP11A, ARHGAP11B, ARHGAP19, ARHGAP19-SLIT1, ARHGAP35, ARHGAP4, ARHGEF18, ARHGEF39,
ARHGEF40, ARID3B, ARID5A, ARL16, ARL2, ARL2-SNX15, ARL2BP, ARL4A, ARL4D, ARL5B, ARL6, ARL6IP4, ARL6IP5, ARMC1, ARMC2, ARMC5, ARMC7, ARMC9, ARMCX3, ARMCX5, ARMCX5-GPRASP2, ARMCX6, ARMH1, ARPC1B, ARPC3,
ARPC4, ARPC4-TTLL3, ARRB2, ARRDC2, ARRDC4, ARSA, ARSL, ARV1, AS3MT, ASAH2B, ASB16-AS1, ASB6, ASB8, ASB9P1, ASCC1, ASCC2, ASF1B, ASGR2, ASH2L, ASL, ASMT, ASNS, ASPHD1, ASPSCR1, ASRGL1,
ASS1, ASTE1, ATAD3A, ATAD3B, ATAD5, ATF1, ATF6B, ATG10, ATG16L2, ATG2A, ATG2B, ATG3, ATG4A, ATG4D, ATG7, ATG9A, ATMIN, ATOSA, ATP11C, ATP13A1, ATP13A2, ATP1A1-AS1, ATP2B2, ATP5F1A, ATP5F1C,
ATP5MC1, ATP5ME, ATP5MK, ATP5PB, ATP5PD, ATP5PF, ATP6AP1, ATP6V0A2, ATP6V0E2, ATP6V1F, ATP6V1G2, ATP7A, ATP8B2, ATP9A, ATPAF1, ATPAF2, ATRIP, ATXN1L, ATXN7L2, ATXN7L3, AURKAIP1, AURKAP1, AURKB, AVEN, AZGP1,
B3GALT2, B3GALT6, B3GAT3, B3GLCT, B3GNT1, B3GNT8, B4GALNT4, B4GALT2, B4GALT3, B4GALT4, B4GALT6, B4GALT7, B9D1, B9D2, BABAM1, BACE1, BAD, BAG1, BAG5, BAIAP2L2, BAK1, BANF1, BAP1, BATF2, BAX,
BBLN, BBOF1, BBS1, BBS10, BBS12, BBS2, BBS4, BBS5, BBS7, BBS9, BCAM, BCAP31, BCAS2, BCDIN3D, BCKDHA, BCKDHB, BCKDK, BCL2L12, BCL2L13, BCL3, BCL7A, BCL7C, BCS1L, BDH1, BDH2,
BECN1, BEND3, BET1L, BEX3, BHMT2, BICD1, BICRA, BICRAL, BIRC5, BIVM-ERCC5, BKGD, BLM, BLMH, BLOC1S1, BLOC1S1-RDH5, BLOC1S3, BLOC1S4, BLOC1S5, BLOC1S5-TXNDC5, BLTP2, BLZF1, BMP1, BMPR2, BMS1, BNIP1,
BOK-AS1, BOLA3, BOLA3-DT, BORA, BORCS5, BORCS6, BORCS8, BORCS8-MEF2B, BPHL, BPNT1, BRAP, BRAT1, BRCA2, BRD8, BRF2, BRIX1, BRME1, BRPF1, BSDC1, BSN, BSN-DT, BST2, BTBD19, BTBD2, BTBD9,
BTD, BTF3L4, BTG2, BTN2A1, BTN3A1, BTN3A2, BTRC, BUD13, BUD23, BUD31, BYSL, C10orf62, C10orf88, C10orf95, C11orf24, C11ORF48, C11orf52, C11orf68, C11orf71, C12orf43, C12orf57, C15orf40, C16orf86, C17orf100, C17orf58,
C17orf75, C18ORF21, C18orf32, C18orf54, C19orf12, C19orf25, C19orf44, C19orf47, C19orf53, C19orf73, C1GALT1C1, C1orf116, C1orf122, C1orf159, C1orf220, C1orf50, C1orf52, C1orf56, C1QTNF1, C1RL, C1RL-AS1, C20orf144, C20orf96, C2CD5, C2orf15,
C2orf42, C2orf76, C3, C3orf18, C4orf33, C4orf46, C5orf22, C5orf24, C5orf34, C5orf63, C6orf120, C6orf52, C6orf89, C7orf25, C8B, C8G, C8orf33, C8orf82, C9orf40, C9orf43, C9orf78, CA14, CA9, CABLES2, CACTIN,
CAD, CADM4, CAGE1, CALCOCO2, CALML4, CALR, CALR3, CAMK1, CAMLG, CAMSAP3, CAMTA1, CAP2, CAPN1, CAPN10, CAPNS1, CARD8, CARD8-AS1, CARD9, CARF, CASC3, CASKIN2, CASP2, CASP8, CASP8AP2, CASP9,
CASTOR3P, CAVIN1, CBFA2T2, CBL, CBR1, CBX2, CBX5, CBX6, CBX8, CBY1, CBY3, CC2D1A, CC2D1B, CC2D2B, CCAR1, CCAR2, CCDC102B, CCDC107, CCDC112, CCDC120, CCDC121, CCDC122, CCDC124, CCDC126, CCDC134,
CCDC137, CCDC138, CCDC14, CCDC142, CCDC15, CCDC159, CCDC170, CCDC174, CCDC180, CCDC183, CCDC22, CCDC25, CCDC28A, CCDC32, CCDC38, CCDC51, CCDC59, CCDC61, CCDC66, CCDC68, CCDC71, CCDC82, CCDC83, CCDC87, CCDC9,
CCDC90B, CCDC97, CCL15, CCL16, CCL20, CCN1, CCN2, CCNDBP1, CCNF, CCNG2, CCNL2, CCNQ, CCNYL1, CCP110, CCPG1, CCS, CCT6A2P, CCT6B, CCZ1B, CD151, CD164, CD302, CD320, CD59, CD63,
CD7, CD74, CD99L2, CDADC1, CDAN1, CDC123, CDC16, CDC20, CDC25C, CDC40, CDC42EP1, CDC42EP2, CDC42SE1, CDC45, CDC5L, CDC6, CDCA3, CDCA5, CDCA8, CDHR2, CDIPT, CDK18, CDK2, CDK2AP2, CDK4,
CDK5R1, CDK5RAP3, CDK9, CDKL3, CDPF1, CDT1, CEBPA, CEBPD, CEBPZ, CENATAC, CENPB, CENPBD1P, CENPE, CENPH, CENPI, CENPK, CENPL, CENPM, CENPP, CENPS, CENPS-CORT, CEP104, CEP112, CEP120, CEP128,
CEP131, CEP135, CEP162, CEP164, CEP19, CEP41, CEP55, CEP57, CEP57L1, CEP70, CEP76, CEP78, CEP89, CEP97, CERT1, CES2, CETN2, CETN3, CETN4P, CFAP119, CFAP210, CFAP298, CFAP36, CFAP410, CFAP52,
CFAP57, CFAP61, CFL1, CFL2, CGREF1, CGRRF1, CHAF1B, CHCHD10, CHCHD2, CHCHD4, CHCHD5, CHFR, CHKB, CHKB-CPT1B, CHML, CHMP1A, CHMP1B, CHMP2A, CHMP5, CHMP6, CHPF, CHPF2, CHRAC1, CHRD, CHRNA5,
CHST10, CHTF18, CHTF8, CHTOP, CHUK, CIAO2B, CIAO3, CIAPIN1, CIB1, CIBAR1, CIBAR1-DT, CIC, CIDECP1, CIMIP5, CINP, CIPC, CISD1, CIT, CITED2, CITED4, CKAP2L, CKAP4, CKB, CKLF, CKLF-CMTM1,
CLCN2, CLCN4, CLCN5, CLDN15, CLDN19, CLDN2, CLDN4, CLEC16A, CLGN, CLHC1, CLN3, CLN5, CLP1, CLPB, CLPP, CLPTM1L, CLSPN, CLSTN3, CLTB, CLTCL1, CLUHP3, CLYBL, CMAS, CMTM4, CMTR1,
CMTR2, CNEP1R1, CNOT10, CNOT3, CNPPD1, CNPY2, CNPY4, CNTD1, CNTLN, CNTROB, COA3, COA4, COA5, COA8, COG6, COG7, COL16A1, COL26A1, COL2A1, COL9A2, COL9A3, COLCA1, COLGALT1, COLGALT2, COMMD1,
COMMD10, COMMD2, COMMD3, COMMD3-BMI1, COMMD4, COMMD6, COMMD7, COMMD8, COMMD9, COMT, COPG1, COPRS, COPS3, COPS6, COPS7A, COPS7B, COPS9, COPZ1, COQ10A, COQ4, COQ5, COQ6, COQ7, COQ9, CORO1B,
CORO7, CORO7-PAM16, COX10, COX14, COX15, COX17, COX5B, COX6A1, COX6B1, COX7A2, COX7B, COX7C, COX8A, CPLANE1, CPN1, CPN2, CPNE3, CPS1, CPSF2, CPSF4, CPSF7, CPT2, CRACR2B, CRADD, CRAT,
CRB3, CREB3, CREB3L4, CREBRF, CRELD1, CRELD2, CRIP2, CRIPT, CRLF3, CROT, CRTAP, CRTC2, CRYAA, CRYBG2, CRYM, CSAD, CSF3R, CSGALNACT2, CSKMT, CSNK1G1, CSPP1, CSRNP2, CSRP1, CST3, CSTB,
CSTF2, CSTF2T, CSTPP1, CTBS, CTC1, CTDNEP1, CTH, CTNS, CTPS2, CTR9, CTSA, CTSD, CTSG, CTSH, CTTN, CTU1, CTU2, CUEDC1, CUEDC2, CUL9, CUTC, CWC15, CWC25, CWF19L1, CWF19L2,
CXorf58, CXXC1, CYB561A3, CYB561D1, CYB561D2, CYB5D1, CYB5D2, CYB5R4, CYBA, CYBC1, CYC1, CYCS, CYP1A1, CYP2J2, CYP2U1, CYP2W1, CYP4F12, CYP4V2, CYP8B1, CYTH2, CYTOR, CZIB, D2HGDH, DAGLB, DANCR,
DAPK3, DARS2, DAZAP2, DBF4B, DBI, DBN1, DBNDD1, DBR1, DBT, DCAF1, DCAF13, DCAF15, DCDC1, DCLRE1B, DCLRE1C, DCPS, DCTN2, DCTN3, DCTN6, DCTPP1, DCUN1D2, DCXR, DDA1, DDAH2, DDHD2,
DDI2, DDIT3, DDIT4, DDN, DDRGK1, DDX11, DDX12P, DDX19A, DDX20, DDX23, DDX25, DDX27, DDX28, DDX41, DDX5, DDX50, DDX51, DDX52, DDX54, DDX59, DECR1, DECR2, DEDD2, DEF6, DEF8,
DEGS1, DELE1, DEMA1, DENND10, DENND10P1, DENND2B, DENND4B, DENND6A, DENND6B, DENR, DEPDC1, DEPDC5, DEPP1, DERL2, DESI1, DEXI, DFFB, DGCR6L, DGKE, DGLUCY, DHCR7, DHDDS, DHFR, DHFR2, DHODH,
DHPS, DHRS11, DHRS12, DHRS13, DHRS2, DHRS4, DHRS4-AS1, DHRS7, DHTKD1, DHX30, DHX34, DHX37, DHX40, DHX57, DIAPH2, DIMT1, DIO1, DIP2A, DIP2C, DIP2C-AS1, DIS3, DKK1, DLAT, DLG4, DLK1,
DMAC1, DMAC2, DMAC2L, DMAP1, DMGDH, DMWD, DNA2, DNAAF2, DNAAF8, DNAI1, DNAI7, DNAJA3, DNAJB11, DNAJB13, DNAJB9, DNAJC1, DNAJC10, DNAJC12, DNAJC16, DNAJC17, DNAJC18, DNAJC19, DNAJC24, DNAJC27, DNAJC27-AS1,
DNAJC28, DNAJC30, DNAJC4, DNAJC9, DNAJC9-AS1, DNAL1, DNAL4, DNASE1L1, DNMT3B, DNPEP, DNPH1, DNTTIP1, DNTTIP2, DOHH, DOK4, DOLK, DOLPP1, DOP1A, DOP1B, DORIP1, DPAGT1, DPCD, DPH1, DPH2, DPH3,
DPH6, DPP3, DPP8, DPP9, DPY19L3, DPY19L4, DPY30, DQX1, DRAM1, DRAP1, DRC10, DRC3, DRC8, DRC9, DRG1, DRG2, DROSHA, DSCC1, DSN1, DTD1, DTD2, DTNA, DTNBP1, DTWD2, DTX3,
DTX3L, DTYMK, DUS1L, DUS2, DUS3L, DUS4L, DUSP1, DUSP11, DUSP19, DUSP6, DUSP7, DUT, DVL2, DXO, DYNC2I1, DYNC2I2, DYNC2LI1, DYNLL1, DYNLT2, DYNLT2B, DZANK1, DZIP1, E2F4, E2F5, E2F7,
E2F8, E4F1, EAF1, EAPP, EBNA1BP2, EBP, ECE2, ECH1, ECHDC2, ECHS1, ECI1, ECSIT, ECT2, EDEM2, EDEM3, EDF1, EDRF1, EEA1, EEF1A1, EEF1AKMT2, EEF1AKMT3, EEF2KMT, EFCAB14, EFCAB7, EFHD2,
EFL1, EFNA4, EGOT, EGR1, EHBP1L1, EHHADH, EI24, EID2, EID2B, EID3, EIF1, EIF1AD, EIF1B, EIF2B1, EIF2B2, EIF2B3, EIF2B5, EIF2D, EIF3D, EIF3F, EIF3G, EIF3I, EIF3K, EIF4A2, EIF4E2,
EIF4ENIF1, ELAC1, ELAC2, ELF3, ELF4, ELK1, ELL3, ELMOD2, ELMOD3, ELOF1, ELOVL1, ELP5, ELP6, EMBP1, EMC1, EMC3, EMC6, EMD, EME1, EME2, EMG1, EMILIN1, EML3, EML6, EMSY,
ENDOG, ENDOV, ENGASE, ENKD1, ENKUR, ENO2, ENO3, ENOX2, ENPP3, ENPP7, ENSA, ENTPD2, ENTPD3-AS1, ENTPD5, ENTPD7, ENTR1, ENTREP3, EOLA1, EOLA2, EP400P1, EPB41, EPB41L4A-AS1, EPCAM, EPG5, EPHB4,
EPM2A, EPM2AIP1, EPN2, EPO, EPOP, EPS8L3, ERAL1, ERAP2, ERBB2, ERCC1, ERCC2, ERCC4, ERCC6, ERCC6L, ERG28, ERGIC3, ERI2, ERLIN2, ERLN, ERMAP, ERMARD, ERVK13-1, ESCO2, ESF1, ESPL1,
ESRP2, ESRRA, ESS2, ESYT1, ETAA1, ETFB, ETFDH, ETFRF1, ETHE1, ETV3, EXD2, EXD3, EXO1, EXO5, EXOC1, EXOC3L4, EXOC6B, EXOC7, EXOC8, EXOG, EXOSC10, EXOSC3, EXOSC4, EXOSC5, EXOSC6,
EXOSC7, EXOSC8, EXOSC9, EXT2, EZH1, F10, F11, F11R, F7, FAABTP, FAAP100, FAAP20, FAAP24, FABP1, FABP5, FADS1, FAHD1, FAHD2A, FAIM, FAM110B, FAM131A, FAM151B, FAM161B, FAM174A, FAM184A,
FAM185A, FAM201A, FAM20A, FAM216A, FAM219A, FAM219B, FAM220A, FAM221B, FAM222B, FAM229B, FAM234A, FAM234B, FAM24B, FAM24B-CUZD1, FAM32A, FAM3A, FAM50A, FAM76A, FAM76B, FAM86DP, FAM86HP, FAM89B, FAN1, FANCA, FANCD2,
FANCE, FANCF, FANCG, FARSA, FAS, FASTKD4, FAU, FBF1, FBLIM1, FBRS, FBXL12, FBXL15, FBXL18, FBXL19, FBXL19-AS1, FBXL21P, FBXL6, FBXL8, FBXL9P, FBXO2, FBXO21, FBXO24, FBXO25, FBXO3, FBXO4,
FBXO43, FBXO44, FBXO46, FBXO48, FBXO9, FBXW5, FBXW8, FBXW9, FCF1, FCGRT, FCSK, FDX2, FDXR, FECH, FERMT1, FERRY3, FGB, FGD4, FGFBP3, FGGY, FHIP2B, FHL3, FHOD1, FIBP, FIG4,
FIRRM, FIS1, FITM2, FIZ1, FKBP10, FKBP1AP1, FKBP1B, FKBP5, FKBP7, FKBP8, FKBP9, FKTN, FLAD1, FLCN, FLII, FLJ21408, FLJ30679, FLJ33534, FLJ37035, FLOT2, FLYWCH1, FLYWCH2, FMC1, FN3K, FN3KRP,
FNDC4, FOS, FOXC1, FOXD2, FOXJ2, FOXM1, FOXO4, FOXQ1, FOXRED1, FOXRED2, FPGS, FPGT, FPGT-TNNI3K, FRA10AC1, FRAT1, FRG1BP, FRMD5, FRMD8, FRS3, FSIP1, FST, FTH1, FTL, FTSJ1, FTSJ3,
FUBP1, FUCA1, FUNDC1, FUOM, FUT6, FXYD1, FYRD1, FYTTD1, FZD3, G3BP2, G6PC1, G6PC3, G6PD, GAA, GABARAPL1, GABARAPL2, GABPA, GADD45A, GADD45B, GADD45GIP1, GALE, GALK1, GALNS, GALT, GAMT,
GANAB, GAPDH, GAS5, GATB, GATC, GATD1, GBA1LP, GCA, GCAT, GCDH, GCFC2, GCHFR, GCKR, GCNT3, GDAP1, GDAP2, GDE1, GDF15, GDF7, GDI1, GDPD1, GDPGP1, GEMIN5, GEMIN6, GEN1,
GET1, GET3, GFER, GFI1, GFM1, GFM2, GFOD3P, GFUS, GGA1, GGA3, GGT1, GGT7, GHDC, GHITM, GID4, GIGYF1, GIN1, GINS1, GINS2, GINS3, GINS4, GIPC1, GJB1, GJC1, GJC2,
GK5, GLA, GLB1L, GLE1, GLI4, GLMN, GLMP, GLOD4, GLS2, GLTP, GLTPD2, GLUD1, GLYR1, GMEB1, GMPPA, GNB2, GNG3, GNG7, GNPDA1, GNPTAB, GNRHR2, GNS, GOLGA1, GOLGA2, GOLGA8A,
GOLPH3L, GOLT1A, GON4L, GON7, GOSR1, GPATCH1, GPATCH11, GPATCH3, GPATCH4, GPD1, GPD1L, GPHA2, GPHRA, GPHRB, GPKOW, GPN1, GPN2, GPN3, GPR108, GPR137, GPR137C, GPR18, GPS1, GPS2, GPT,
GPX2, GPX4, GPX7, GRINA, GRIPAP1, GRK6, GRN, GRTP1, GRWD1, GSK3A, GSKIP, GSS, GSTA4, GSTCD, GSTK1, GSTM3, GSTM4, GSTZ1, GTF2B, GTF2E1, GTF2F1, GTF2H1, GTF2H2C, GTF2H2C_2, GTF2H3,
GTF2H5, GTF3C1, GTF3C3, GTF3C6, GTPBP2, GTPBP3, GTPBP8, GUSB, GUSBP11, GXYLT2, GYG1, GYG2, GYG2P1, GYS1, GZF1, H1-0, H1-10, H1-10-AS1, H1-2, H1-4, H2AC13, H2AC15, H2AC17, H2AC20, H2AC7,
H2AC8, H2AJ, H2AX, H2BC13, H2BC15, H2BC17, H2BC21, H2BC5, H2BC7, H2BC8, H3-3B, H3C10, H3C4, H3C6, H4C11, H4C12, H4C5, H6PD, HAAO, HACD1, HACD2, HACE1, HACL1, HACL2, HAGH,
HAMP, HARS1, HARS2, HASPIN, HAUS1, HAUS2, HAUS4, HAUS5, HAUS7, HAVCR1, HBEGF, HCAR1, HCCS, HCFC1R1, HCFC2, HCG25, HCN3, HDAC10, HDAC11, HDAC5, HDAC6, HDAC8, HDDC2, HDDC3, HDGFL2,
HDHD3, HEATR1, HEATR5B, HEATR6, HEBP2, HECTD3, HECTD4, HELQ, HELZ2, HEMK1, HEMK2, HERC2, HES1, HES6, HEXB, HEXD, HEXIM2, HEY1, HFE, HGFAC, HGS, HGSNAT, HHEX, HIC2, HIF1AN,
HIGD2A, HIGD2B, HIKESHI, HILPDA, HINFP, HINT2, HIRIP3, HKDC1, HLA-E, HLA-H, HLCS, HLTF, HMBS, HMCES, HMG20B, HMGB1, HMGB2, HMGCL, HMGN1, HMGN2, HMGN4, HMGN5, HMMR, HMOX2, HNF1A,
HNF1A-AS1, HNF1B, HNRNPA1, HNRNPA1L2, HNRNPA1P10, HNRNPH2, HNRNPL, HNRNPUL2, HNRNPUL2-BSCL2, HOGA1, HOMER2, HOXA3, HOXA4, HOXA5, HOXA6, HP, HPD, HPF1, HPR, HPS1, HPS3, HPS5, HPS6, HRAS, HS1BP3,
HSBP1, HSD11B1L, HSD11B2, HSD17B10, HSD17B7, HSD17B7P2, HSD3B7, HSPA13, HSPA14, HSPA1L, HSPA8, HSPB6, HSPBP1, HTATSF1, HTRA2, HUS1, HUS1B, HYAL3, HYKK, HYOU1, HYPK, IAH1, IBA57, ICAM1, ICMT,
ICOSLG, ID1, ID2, ID4, IDH3A, IDH3B, IDH3G, IDNK, IDUA, IER2, IER3, IER5L, IFI30, IFI35, IFIH1, IFIT1, IFIT5, IFITM2, IFITM3, IFNLR1, IFRD2, IFT172, IFT20, IFT25, IFT38,
IFT46, IFT52, IFT56, IFT81, IFT88, IFTAP, IGF2-AS, IGFBP1, IGFBP4, IGHMBP2, IGSF1, IGSF23, IGSF8, IKBKB, IKBKG, IL11RA, IL17D, IL17RA, IL17RC, IL17RE, IL1R1, IL22RA1, IL32, IL6R, ILF2,
ILK, IMMP2L, IMP3, IMP4, INE1, ING1, ING3, ING4, ING5, INHA, INHBC, INHBE, INKA2, INO80E, INPP5B, INPP5D, INPP5K, INPPL1, INSR, INTS1, INTS12, INTS14, INTS15, INTS2, INTS3,
INTS4, INTS5, INTS8, INTU, IPMK, IPO4, IQCC, IQCH, IQGAP1, IQGAP3, IRAG1-AS1, IRAK2, IRF1, IRF2BP2, IRF2BPL, IRF3, IRGQ, IRX3, ISCA2, ISG20, ISG20L2, ISM2, ISX, ISY1, ISY1-RAB43,
ITFG2, ITGB3BP, ITIH3, ITM2C, ITPA, ITPR3, ITPRIPL1, ITPRIPL2, ITSN2, IVD, IZUMO4, JAGN1, JKAMP, JMJD7, JMJD7-PLA2G4B, JRKL, JTB, JUN, JUNB, JUND, JUP, KARS1, KAT14, KAT2A, KAT5,
KAT8, KATNA1, KATNB1, KATNIP, KAZALD1, KBTBD7, KBTBD8, KCTD11, KCTD13, KCTD14, KCTD18, KCTD2, KCTD5, KCTD7, KDELR1, KDELR3, KDF1, KDM1B, KDM2B, KDM4D, KDM6B, KDM8, KEAP1, KGD4, KHSRP,
KIAA0586, KIAA0753, KIAA1143, KICS2, KIF14, KIF15, KIF20A, KIF24, KIF27, KIF2C, KIF3A, KIF3B, KIF4A, KIF7, KIFC3, KIN, KISS1R, KLC2, KLF10, KLF16, KLF5, KLHDC2, KLHDC3, KLHDC4, KLHDC8B,
KLHL12, KLHL20, KLHL21, KLHL24, KLHL26, KLHL27, KLHL36, KMT2D, KMT5A, KMT5C, KNSTRN, KRABD3, KRABD4, KRAS, KRCC1, KRI1, KRT10, KRT10-AS1, KRT18, KRT19, KRT23, KRT8, KRTCAP2, KSR1, KXD1,
KYAT1, L2HGDH, L3HYPDH, L3MBTL2, LACC1, LACTB, LAMB2, LAMTOR2, LAMTOR4, LAMTOR5, LANCL1, LARP1, LARP7, LARS1, LARS2, LAS1L, LBX2, LCA5L, LCMT2, LCN12, LDLRAD4, LDLRAP1, LEAP2, LEMD2, LENG1,
LENG8, LENG9, LEO1, LETMD1, LGALS1, LGALS3BP, LGALS8-AS1, LGALSL, LGMN, LIF, LIG1, LIG3, LIMA1, LIMK1, LIN37, LIN52, LINC00115, LINC00273, LINC00313, LINC00339, LINC00467, LINC00479, LINC00526, LINC00685, LINC01465,
LINC02693, LINC02897, LINC02908, LIPA, LIPG, LIPT1, LLGL2, LLPH, LMAN2L, LMBR1L, LMBRD1, LMCD1, LMLN, LMNB2, LMNTD2, LMTK1, LOC100128398, LOC100130451, LOC100130950, LOC100131691, LOC100133091, LOC100134368, LOC100134868, LOC100268168, LOC100287042,
LOC100288069, LOC100288181, LOC100289511, LOC100289561, LOC100294362, LOC100379224, LOC100422737, LOC100499484, LOC100505666, LOC100506023, LOC100506083, LOC100506207, LOC100506321, LOC100506469, LOC100506548, LOC100506713, LOC100507194, LOC100507250, LOC100507373, LOC100507462, LOC100507557, LOC100507564, LOC100630918, LOC100630923, LOC113230,
LOC145474, LOC148413, LOC148709, LOC150776, LOC153684, LOC200772, LOC220729, LOC283335, LOC283922, LOC285074, LOC286190, LOC339803, LOC339874, LOC344967, LOC391322, LOC399815, LOC400548, LOC400927, LOC439994, LOC440434, LOC440700, LOC441242, LOC641367, LOC642236, LOC642361,
LOC642846, LOC644656, LOC645166, LOC645513, LOC646471, LOC646762, LOC652276, LOC654342, LOC728323, LOC728554, LOC728743, LOC728752, LOC729506, LOC730101, LOC81691, LOH12CR2, LONRF3, LOXL4, LPCAT2, LPCAT4, LPIN3, LRCH4, LRFN3, LRFN4, LRG1,
LRIG2, LRP10, LRR1, LRRC14, LRRC24, LRRC41, LRRC42, LRRC45, LRRC46, LRRC49, LRRC57, LRRC75B, LRRC8A, LRRC8E, LRRCC1, LRRFIP1, LRRIQ3, LRSAM1, LRWD1, LSM10, LSM11, LSM3, LSM4, LSM7, LSR,
LTBP3, LTBR, LTO1, LY6E, LY6E-DT, LY6S-AS1, LYPLA2, LYPLAL1, LYRM2, LYRM7, LYSET, LYSMD1, LYSMD3, LYSMD4, LYZ, LZIC, LZTFL1, LZTR1, M6PR, MACROD1, MAD2L1, MAD2L1BP, MAF1, MAGEF1, MAGI2,
MAGI2-AS3, MAGOH, MAGOHB, MAK16, MAMDC4, MAML1, MAN1B1, MAN2A2, MAN2B1, MAN2B2, MAN2C1, MANEAL, MAP1S, MAP2K2, MAP2K5, MAP2K6, MAP2K7, MAP3K11, MAP3K13, MAP3K15, MAP3K6, MAP4, MAP4K1, MAPDA, MAPK12,
MAPK13, MAPK3, MAPK7, MARCHF9, MARCKSL1, MARF1, MARS1, MARVELD2, MASP2, MAT2A, MATCAP1, MATN3, MAU2, MAVS, MBD1, MBD6, MBLAC1, MBLAC2, MBOAT7, MBTPS2, MCAT, MCCC1, MCCD1, MCEE, MCM10,
MCM3AP, MCM5, MCM6, MCM8, MCM9, MCOLN1, MCRIP1, MCRS1, MCTS1, MCTS2, MCUB, MDK, ME2, MEA1, MEAF6, MEAK7, MECR, MED1, MED11, MED12, MED16, MED18, MED20, MED21, MED23,
MED24, MED25, MED29, MED31, MED7, MED8, MEGF8, MELTF-AS1, MEN1, MESTIT1, METAP1D, METRN, METTL1, METTL14, METTL16, METTL17, METTL18, METTL25, METTL25B, METTL26, METTL2A, METTL2B, METTL4, METTL6, MEX3D,
MFAP1, MFN1, MFSD1, MFSD12, MGAT2, MGC72080, MIA3, MIB2, MICALL1, MICALL2, MICOS13, MIDN, MIEF2, MIEN1, MIER3, MIF, MIF4GD, MIGA1, MIGA2, MIIP, MINDY1, MIPEP, MIR1236, MIR1248, MIR1256,
MIR1282, MIR1292, MIR1306, MIR1307, MIR130B, MIR135B, MIR143, MIR145, MIR146B, MIR148A, MIR148B, MIR1539, MIR15B, MIR16-2, MIR185, MIR18A, MIR1908, MIR192, MIR194-1, MIR194-2, MIR19A, MIR19B1, MIR200B, MIR20A, MIR21,
MIR210, MIR210HG, MIR215, MIR22, MIR22HG, MIR26A2, MIR26B, MIR2861, MIR301A, MIR301B, MIR3115, MIR3124, MIR3136, MIR3142, MIR3146, MIR3148, MIR3180-4, MIR3188, MIR3189, MIR3190, MIR3191, MIR3192, MIR3193, MIR3198-1, MIR320A,
MIR320C1, MIR3609, MIR3613, MIR3618, MIR3620, MIR3622A, MIR3622B, MIR3648-1, MIR3654, MIR3664, MIR3687-1, MIR3692, MIR3928, MIR3944, MIR3960, MIR4257, MIR4258, MIR4273, MIR4308, MIR4309, MIR4320, MIR4449, MIR4503, MIR4513, MIR4516,
MIR4519, MIR4521, MIR4530, MIR4637, MIR4642, MIR4646, MIR4657, MIR4658, MIR4664, MIR4667, MIR4676, MIR4681, MIR4707, MIR4715, MIR4721, MIR4727, MIR4741, MIR4745, MIR4747, MIR4749, MIR4754, MIR4757, MIR4761, MIR4762, MIR4774,
MIR4785, MIR4792, MIR4796, MIR484, MIR548K, MIR550A2, MIR550B2, MIR553, MIR564, MIR643, MIR644A, MIR658, MIR663A, MIR663B, MIR7-1, MIR762, MIR92A1, MIR937, MIR941-1, MIR941-2, MIR941-3, MIR941-4, MIRLET7A1, MIRLET7F1, MIRLET7I,
MIS12, MIS18A, MIXL1, MKNK1, MKS1, MLF2, MLKL, MLLT10P1, MLLT11, MLLT6, MLST8, MLX, MLXIPL, MLYCD, MMAA, MMAB, MMGT1, MMP11, MMP14, MMS22L, MNT, MNX1, MOAP1, MOB1B, MOB3A,
MOCS1, MOGAT3, MOGS, MON1A, MON1B, MORC2, MORC4, MORN1, MORN2, MORN4, MOSPD1, MOSPD3, MPDU1, MPG, MPHOSPH10, MPI, MPLKIP, MPND, MPPE1, MPV17L2, MPZL2, MRE11, MRFAP1, MRGBP, MRI1,
MRM1, MRM2, MRM3, MRNIP, MRPL10, MRPL11, MRPL12, MRPL15, MRPL16, MRPL17, MRPL21, MRPL24, MRPL27, MRPL28, MRPL3, MRPL34, MRPL35, MRPL38, MRPL4, MRPL43, MRPL45, MRPL45P2, MRPL46, MRPL47, MRPL48,
MRPL49, MRPL53, MRPL54, MRPL57, MRPL58, MRPL9, MRPS10, MRPS11, MRPS12, MRPS14, MRPS15, MRPS17, MRPS18C, MRPS2, MRPS21, MRPS22, MRPS23, MRPS24, MRPS25, MRPS26, MRPS31, MRPS33, MRPS34, MRPS5, MRPS7,
MRTO4, MSANTD3-TMEFF1, MSH3, MSL1, MSL3, MSRB1, MSRB2, MST1, MST1L, MSTO1, MSTO2P, MSX1, MT1E, MT1X, MT2A, MTA3, MTARC1, MTCL1, MTERF2, MTFMT, MTFR1L, MTFR2, MTHFSD, MTIF2, MTIF3

Gene set: H3K79me2_HepG2_hg19_1
